abnormal hindbrain development
Mus musculus, Mouse Genome Informatics, Mammalian Phenotype annotations of single-gene genotypes

anomaly in the formation or pattering of the caudal region of the brain

Identifier: MP:0006108
Parent terms: is a abnormal brain development
Child terms with annotated genes: abnormal pontine flexure morphology (2); abnormal cerebellum development (104); abnormal rhombomere morphology (18); myelencephalic blebs (1)

Genes whose perturbation gives this phenotype (62):
- Chchd1 (coiled-coil-helix-coiled-coil-helix domain containing 1): Chchd1<tm1.1(KOMP)Vlcg>/Chchd1<tm1.1(KOMP)Vlcg>
- Rgl1 (ral guanine nucleotide dissociation stimulator,-like 1): Rgl1<em1(IMPC)Mbp>/Rgl1<em1(IMPC)Mbp>
- Gsx2 (GS homeobox 2): Gsx2<tm1Ssp>/Gsx2<tm1Ssp> PMID:9398437
- Faf2 (Fas associated factor family member 2): Faf2<em1(IMPC)Mbp>/Faf2<em1(IMPC)Mbp>
- Tulp3 (TUB like protein 3): Tulp3<tm1Jng>/Tulp3<tm1Jng> PMID:11406614
- Actr5 (ARP5 actin-related protein 5): Actr5<tm2b(EUCOMM)Wtsi>/Actr5<tm2b(EUCOMM)Wtsi>
- Slc35b4 (solute carrier family 35, member B4): Slc35b4<tm1.1(KOMP)Vlcg>/Slc35b4<tm1.1(KOMP)Vlcg>
- Sass6 (SAS-6 centriolar assembly protein): Sass6<em1(IMPC)Bay>/Sass6<em1(IMPC)Bay>
- Otx2 (orthodenticle homeobox 2): Otx2<tm1Pas>/Otx2<tm1Pas> PMID:7588062; Otx2<tm1Sla>/Otx2<tm2Sla> PMID:9449667
- Cacna2d2 (calcium channel, voltage-dependent, alpha 2/delta subunit 2): Cacna2d2<du>/Cacna2d2<du> PMID:4177347
- Dync2li1 (dynein cytoplasmic 2 light intermediate chain 1): Dync2li1<tm1Aar>/Dync2li1<tm1Aar> PMID:15371312
- Slc30a9 (solute carrier family 30 (zinc transporter), member 9): Slc30a9<em1(IMPC)Bay>/Slc30a9<em1(IMPC)Bay>
- Tgif1 (TGFB-induced factor homeobox 1): Tgif1<tm1Ychn>/Tgif1<+> PMID:17082251
- Pax5 (paired box 5): Pax5<tm1Mbu>/Pax5<tm1Mbu> PMID:8790871
- Junb (jun B proto-oncogene, AP-1 transcription factor subunit): Junb<tm1b(EUCOMM)Hmgu>/Junb<tm1b(EUCOMM)Hmgu>
- Gnb1l (guanine nucleotide binding protein (G protein), beta polypeptide 1-like): Gnb1l<em1(IMPC)Tcp>/Gnb1l<+>
- Rdh10 (retinol dehydrogenase 10 (all-trans)): Rdh10<tm1.1Ics>/Rdh10<tm1.1Ics> PMID:21930923; Rdh10<tm2Ics>/Rdh10<tm2Ics> PMID:21930923
- Sufu (SUFU negative regulator of hedgehog signaling): Sufu<tm1Rto>/Sufu<tm1Rto> PMID:16459298; Sufu<tm1b(KOMP)Wtsi>/Sufu<tm1b(KOMP)Wtsi>
- Olig2 (oligodendrocyte transcription factor 2): Olig2<tm1Rth>/Olig2<tm1Rth> PMID:11955448
- Alg10 (ALG10 alpha-1,2-glucosyltransferase): Alg10b<tm1.1(KOMP)Vlcg>/Alg10b<tm1.1(KOMP)Vlcg>
- Sox4 (SRY (sex determining region Y)-box 4): Sox4<em1(IMPC)Mbp>/Sox4<em1(IMPC)Mbp>
- Gbx2 (gastrulation brain homeobox 2): Gbx2<tm1.1Mrt>/Gbx2<tm1.1Mrt> PMID:15829521
- Apc (APC, WNT signaling pathway regulator): Apc<tm3Mmt>/Apc<tm3Mmt> PMID:12645927
- Hira (histone cell cycle regulator): Hira<tm1Pjs>/Hira<tm1Pjs> PMID:11884616
- Egr1 (early growth response 1): Egr1<tm1b(NCOM)Mfgc>/Egr1<tm1b(NCOM)Mfgc>
- Lipt2 (lipoyl(octanoyl) transferase 2 (putative)): Lipt2<em1(IMPC)Bay>/Lipt2<em1(IMPC)Bay>
- Uqcc3 (ubiquinol-cytochrome c reductase complex assembly factor 3): Uqcc3<em1(IMPC)Bay>/Uqcc3<em1(IMPC)Bay>
- Ift88 (intraflagellar transport 88): Ift88<tm1Rpw>/Ift88<tm1Rpw> PMID:10804177
- Numb (NUMB endocytic adaptor protein): Numb<tm1.1Zili>/Numb<tm1.1Zili> PMID:11412999
- Slc39a4 (solute carrier family 39 (zinc transporter), member 4): Slc39a4<tm1.1(KOMP)Wtsi>/Slc39a4<+>
- Dennd1a (DENN domain containing 1A): Dennd1a<em1(IMPC)Mbp>/Dennd1a<em1(IMPC)Mbp>
- Nr6a1 (nuclear receptor subfamily 6, group A, member 1): Nr6a1<tm1b(EUCOMM)Wtsi>/Nr6a1<tm1b(EUCOMM)Wtsi>
- Grhl2 (grainyhead like transcription factor 2): Grhl2<em1(IMPC)Mbp>/Grhl2<em1(IMPC)Mbp>
- Afdn (afadin, adherens junction formation factor): Afdn<em1(IMPC)Mbp>/Afdn<+>
- Atp1b3 (ATPase, Na+/K+ transporting, beta 3 polypeptide): Atp1b3<em1(IMPC)Bay>/Atp1b3<em1(IMPC)Bay>
- Dlc1 (deleted in liver cancer 1): Dlc1<tm1Lec>/Dlc1<tm1Lec> PMID:15710412
- Sfmbt2 (Scm-like with four mbt domains 2): Sfmbt2<em1(IMPC)Mbp>/Sfmbt2<em1(IMPC)Mbp>
- Chmp1a (charged multivesicular body protein 1A): Chmp1a<Gt(XC472)Byg>/Chmp1a<Gt(XC472)Byg> PMID:30044992
- Taf12 (TATA-box binding protein associated factor 12): Taf12<em1(IMPC)Mbp>/Taf12<+>
- Ccnf (cyclin F): Ccnf<tm1.1Sje>/Ccnf<tm1.1Sje> PMID:14993286
- Bmp4 (bone morphogenetic protein 4): Bmp4<tm1b(EUCOMM)Hmgu>/Bmp4<tm1b(EUCOMM)Hmgu>
- Rnf31 (ring finger protein 31): Rnf31<tm1b(KOMP)Wtsi>/Rnf31<tm1b(KOMP)Wtsi>
- Glmn (glomulin, FKBP associated protein): Glmn<em1(IMPC)Bay>/Glmn<em1(IMPC)Bay>
- Mafb (MAF bZIP transcription factor B): Mafb<kr>/Mafb<kr>
- Whl (wheels): Whl/Whl PMID:11356033
- Wnt1 (WNT family member 1): Wnt1<tm1Amc>/Wnt1<tm1Amc> PMID:9441669
- Got2 (glutamatic-oxaloacetic transaminase 2, mitochondrial): Got2<em1(IMPC)Mbp>/Got2<em1(IMPC)Mbp>
- Hibch (3-hydroxyisobutyryl-Coenzyme A hydrolase): Hibch<em1(IMPC)Tcp>/Hibch<em1(IMPC)Tcp>; Hibch<em1(IMPC)Tcp>/Hibch<+>
- Zmym2 (zinc finger, MYM-type 2): Zmym2<em1(IMPC)Bay>/Zmym2<em1(IMPC)Bay>
- Smad2 (SMAD family member 2): Smad2<tm4(SMADH3)Rob>/Smad2<tm4(SMADH3)Rob> PMID:15630024
- Creld1 (cysteine-rich with EGF-like domains 1): Creld1<tm1.1Chlm>/Creld1<tm1.1Chlm> PMID:25328912
- Rad9a (RAD9 checkpoint clamp component A): Rad9a<tm1.1(KOMP)Wtsi>/Rad9a<tm1.1(KOMP)Wtsi>
- Egr2 (early growth response 2): Egr2<tm1Jmi>/Egr2<tm1Jmi> PMID:15695336
- Cyp26a1 (cytochrome P450, family 26, subfamily a, polypeptide 1): Cyp26a1<tm1.1Hmd>/Cyp26a1<tm1.1Hmd> PMID:11157777
- Ift43 (intraflagellar transport 43): Ift43<tm1b(EUCOMM)Hmgu>/Ift43<tm1b(EUCOMM)Hmgu>
- Ipo9 (importin 9): Ipo9<em1(IMPC)Bay>/Ipo9<em1(IMPC)Bay>
- Atoh1 (atonal bHLH transcription factor 1): Atoh1<tm2Hzo>/Atoh1<tm2Hzo> PMID:16202705
- Pigq (phosphatidylinositol glycan anchor biosynthesis, class Q): Pigq<tm2b(EUCOMM)Wtsi>/Pigq<tm2b(EUCOMM)Wtsi>
- Fhod3 (formin homology 2 domain containing 3): Fhod3<em1(IMPC)Mbp>/Fhod3<em1(IMPC)Mbp>
- Lhx1 (LIM homeobox protein 1): Lhx1<tm1Bhr>/Lhx1<tm1Bhr> PMID:7700351
- Pkdcc (protein kinase domain containing, cytoplasmic): Pkdcc<em1(IMPC)Mbp>/Pkdcc<em1(IMPC)Mbp>
- Ankmy2 (ankyrin repeat and MYND domain containing 2): Ankmy2<em1(IMPC)Bay>/Ankmy2<em1(IMPC)Bay>

Further genes annotated to more specific terms (110):
- Abl1 (Abl proto-oncogene 1, non-receptor tyrosine kinase)
- Acp2 (acid phosphatase 2, lysosomal)
- Adam10 (a disintegrin and metallopeptidase domain 10)
- Ahi1 (Abelson helper integration site 1)
- Ass1 (argininosuccinate synthetase 1)
- Astn1 (astrotactin 1)
- B4galt2 (UDP-Gal:betaGlcNAc beta 1,4- galactosyltransferase, polypeptide 2)
- Bdnf (brain derived neurotrophic factor)
- Cacna1a (calcium channel, voltage-dependent, P/Q type, alpha 1A subunit)
- Cadps2 (Ca2+-dependent activator protein for secretion 2)
- Casp3 (caspase 3)
- Cbll
- Ccnd2 (cyclin D2)
- Cdk5 (cyclin dependent kinase 5)
- Cend1 (cell cycle exit and neuronal differentiation 1)
- Cep290 (centrosomal protein 290)
- Cers1 (ceramide synthase 1)
- Chd7 (chromodomain helicase DNA binding protein 7)
- Ctnna2 (catenin alpha 2)
- Cxcl12 (C-X-C motif chemokine ligand 12)
- Cxcr4 (C-X-C motif chemokine receptor 4)
- Dab1 (disabled 1)
- Dner (delta/notch-like EGF repeat containing)
- Dscam (DS cell adhesion molecule)
- Egfr (epidermal growth factor receptor)
- En1 (engrailed 1)
- En2 (engrailed 2)
- Erbb3 (erb-b2 receptor tyrosine kinase 3)
- Fbln1 (fibulin 1)
- Fbxo41 (F-box protein 41)
- Fign (fidgetin)
- Fkrp (fukutin related protein)
- Foxc1 (forkhead box C1)
- Foxp2 (forkhead box P2)
- Frs2 (fibroblast growth factor receptor substrate 2)
- Galt (galactose-1-phosphate uridyl transferase)
- Gas1 (growth arrest specific 1)
- Gli2 (GLI-Kruppel family member GLI2)
- Gli3 (GLI-Kruppel family member GLI3)
- Gnpat (glyceronephosphate O-acyltransferase)
- Gpr37l1 (G protein-coupled receptor 37-like 1)
- Grid2 (glutamate receptor, ionotropic, delta 2)
- Hoxa1 (homeobox A1)
- Hoxa2 (homeobox A2)
- Hoxb1 (homeobox B1)
- Hoxb2 (homeobox B2)
- Htt (huntingtin)
- Ift172 (intraflagellar transport 172)
- Inpp4a (inositol polyphosphate-4-phosphatase, type I)
- Kcnj6 (potassium inwardly-rectifying channel, subfamily J, member 6)
- Khdrbs1 (KH domain containing, RNA binding, signal transduction associated 1)
- Kitl (kit ligand)
- Ldb1 (LIM domain binding 1)
- Lgi1 (leucine-rich repeat LGI family, member 1)
- Lmnb2 (lamin B2)
- Lmx1a (LIM homeobox transcription factor 1 alpha)
- Lmx1b (LIM homeobox transcription factor 1 beta)
- Lrp8 (low density lipoprotein receptor-related protein 8, apolipoprotein e receptor)
- Map1b (microtubule-associated protein 1B)
- Marveld1 (MARVEL (membrane-associating) domain containing 1)
- mea (meander tail)
- Met (met proto-oncogene, receptor tyrosine kinase)
- Micu1 (mitochondrial calcium uptake 1)
- Mid1 (midline 1)
- Msx2 (msh homeobox 2)
- Myh10 (myosin, heavy polypeptide 10, non-muscle)
- Neurod4 (neurogenic differentiation 4)
- Neurog2 (neurogenin 2)
- Nfia (nuclear factor I/A)
- Nfib (nuclear factor I/B)
- Npas3 (neuronal PAS domain protein 3)
- Nr1d1 (nuclear receptor subfamily 1, group D, member 1)
- Ntrk2 (neurotrophic tyrosine kinase, receptor, type 2)
- Otx1 (orthodenticle homeobox 1)
- Pax6 (paired box 6)
- Pex2 (peroxisomal biogenesis factor 2)
- Plcb4 (phospholipase C, beta 4)
- Plxnb2 (plexin B2)
- Pole4 (polymerase (DNA-directed), epsilon 4 (p12 subunit))
- Pomgnt1 (protein O-linked mannose beta 1,2-N-acetylglucosaminyltransferase)
- Pomk (protein-O-mannose kinase)
- Pou1f1 (POU domain, class 1, transcription factor 1)
- pr (porcine tail)
- Ptf1a (pancreas specific transcription factor, 1a)
- Pura (purine rich element binding protein A)
- Reln (reelin)
- Rogdi (rogdi homolog)
- Rora (RAR-related orphan receptor alpha)
- Rpl27a (ribosomal protein L27A)
- Scn8a (sodium channel, voltage-gated, type VIII, alpha)
- Serpine2 (serine (or cysteine) peptidase inhibitor, clade E, member 2)
- Shh (sonic hedgehog signaling molecule)
- Skor2 (SKI family transcriptional corepressor 2)
- Srrm3 (serine/arginine repetitive matrix 3)
- st (shaker-short)
- stu (stumbler)
- Sun1 (Sad1 and UNC84 domain containing 1)
- Tbata (thymus, brain and testes associated)
- Thra (thyroid hormone receptor alpha)
- Tmem176b (transmembrane protein 176B)
- tmgc32
- Trp53 (transformation related protein 53)
- Ugt1a2 (UDP glucuronosyltransferase 1 family, polypeptide A2)
- Unc5c (unc-5 netrin receptor C)
- Vldlr (very low density lipoprotein receptor)
- Zbtb18 (zinc finger and BTB domain containing 18)
- Zfp423 (zinc finger protein 423)
- Zic1 (zinc finger protein of the cerebellum 1)
- Zic2 (zinc finger protein of the cerebellum 2)
- Zic4 (zinc finger protein of the cerebellum 4)
